hypogonadotropic hypogonadism 11 with or without anosmia
Homo sapiens, GenCC gene-disease validity submissions

Identifier: MONDO:0013913

Genes (1):
- TACR3 (tachykinin receptor 3): strong (autosomal recessive, Labcorp Genetics (formerly Invitae)) PMID:20194706 PMID:20332248; strong (autosomal recessive, PanelApp Australia) PMID:19079066 PMID:20332248; strong (autosomal recessive, G2P) PMID:19079066
